MP_PLACENTAL_LABYRINTH_HYPOPLASIA
Mus musculus, MSigDB 2026.2.Mm, Mammalian Phenotype Ontology

decrease in the number of normal cells in normal arrangement in the placental labyrinth, typically resulting in decreased size

Exact source: MP:0001715

Members (18):
- Dlk1 (delta like non-canonical Notch ligand 1)
- Ttpa (tocopherol (alpha) transfer protein)
- Ddx11 (DEAD/H box helicase 11)
- Fzr1 (fizzy and cell division cycle 20 related 1)
- Csf2 (colony stimulating factor 2 (granulocyte-macrophage))
- Usp22 (ubiquitin specific peptidase 22)
- Pparg (peroxisome proliferator activated receptor gamma)
- Egfr (epidermal growth factor receptor)
- Paxip1 (PAX interacting (with transcription-activation domain) protein 1)
- Ccnc (cyclin C)
- Gab1 (growth factor receptor bound protein 2-associated protein 1)
- Pcgf6 (polycomb group ring finger 6)
- Ago2 (argonaute RISC catalytic subunit 2)
- Elavl1 (ELAV like RNA binding protein 1)
- Cdh1 (cadherin 1)
- Hoxa13 (homeobox A13)
- Myc (Myc proto-oncogene, bHLH transcription factor)
- Zfp36l1 (zinc finger protein 36, C3H type-like 1)
